Disease: choroid plexus papilloma
Species: Rattus norvegicus
Database: Rat Genome Database disease ontology annotations
Description: A usually benign neoplasm that arises from the cuboidal epithelium of the choroid plexus and takes the form of an enlarged CHOROID PLEXUS, which may be associated with oversecretion of CSF. The tumor usually presents in the first decade of life with signs of increased intracranial pressure including HEADACHES; ATAXIA; DIPLOPIA; and alterations of mental status. In children it is most common in the lateral ventricles and in adults it tends to arise in the fourth ventricle. Malignant transformation to choroid plexus carcinomas may rarely occur. (Adams et al., Principles of Neurology, 6th ed, p667; DeVita et al., Cancer: Principles and Practice of Oncology, 5th ed, p2072)
Identifier: DOID:2626
Synonyms: childhood choroid plexus papilloma; choroid plexus papilloma, no ICD-O subtype; choroid plexus papillomas; CPP; papilloma of choroid plexus; papilloma of the choroid plexus
Parent terms: is a central nervous system benign neoplasm; is a papilloma; is a cerebrovascular benign neoplasm; is a Choroid Plexus Neoplasms
Evidence codes: ISO sequence orthology

Genes annotated directly (1):
- Tp53 (tumor protein p53): ISO from CTD; ISO from OMIM; ISO from ClinVar PMID:10411893
